Organism: Homo sapiens
Source: Enrichr
Each entry lists genes read from a pathway figure of a published paper.

STAT1, STAT2, AKT1, IRF9, TYK2, IFNAR1, JAK1, IFNAR2 (PMC5344902 F2)
JAG1, JAG2, DLL1, DLL3, DLL4 (PMC5345336 F4)
POMC, ARC, SCX, AGRP, NTS (PMC4267896 F3)
TLR2, MMP13, HNRNPL, SFPQ, TLR4, TLR3, PGF (PMC5347907 F3)
MMP2, CDH2, CDH1, PTEN, MMP9, YWHAZ, FOXO3 (PMC5348352 F5)
MYD88, ECSIT, TOLLIP, TRAF6, TIRAP, HMGB1, TLR6 (PMC5349223 F6)
KIF9, CTNNB1, FOXJ1, ESR1, ESR2 (PMC5349796 F7)
ACLY, AASS, LDHA, CAD, FAS, ME1, CIC (PMC5350105 F1)
IRS1, RPS6, NF1, PTEN, TSC2, TSC1, EIF4E, MTOR (PMC5350147 F1)
RELA, VHL, REL, TNF, VCAM1, RELB (PMC5350518 F8)
MCEE, ALDH6A1, ACSS3, ACADM, PCCB, MMUT, SUCLG1, ACSS2 (PMC5351205 F1)
GSK3B, IRS1, STAT3, MAK, IGF1 (PMC7031348 F2)
STAT3, ATM, TSC2, ULK1, MTOR, BID, ATG13 (PMC5352068 F14)
GSK3B, CDK6, CDK4, CDK2, ATM, ATR (PMC7838032 F3)
CDK6, CDK4, E2F3, E2F4, E2F5 (PMC3616489 F3)
BMP4, SMAD5, BMP2, SMAD1, MSX2 (PMC3310875 F6)
CD28, PTEN, FOXP3, FOXO1, RBPJ (PMC5003773 F1)
LDHA, CD80, AKT1, CTLA4, PDK1, MTOR (PMC5354977 F1)
GSK3B, BAD, BAX, PTEN, KRAS, PDK1, CDC42 (PMC5355171 F2)
APC, LRP6, CDK2, BAX, TP53, PTEN, GLI3 (PMC5355173 F3)
EGR1, ATF3, IL6, GADD45A, TXNIP, CREB5 (PMC5355296 F2)
PCNA, RAD21, MAL, CAR14, CDK2, C2, CA14 (PMC5356795 F6)
MYD88, C5, STAT3, TCN1, ICAM1, C3 (PMC5356908 F2)
MAPK11, UNK, TRAF6, TAB3, TAB2, TAB1 (PMC5356911 F1)
ABCB11, ABCA1, ABCG1, LCAT, CYP7A1 (PMC5357236 F1)
GGA3, GGA2, SNX27, PACS1, GGA1 (PMC5357279 F2)
MYD88, OGN, TRAF6, TIRAP, TLR4 (PMC5357299 F8)
FGF18, GSK3B, CDH1, LRP6, FGF20, LRP5, EGFR, NKD2 (PMC5357489 F3)
GSK3B, APC, TRA, PTEN, PDK1, HK2, PDK2 (PMC5357492 F1)
APP, RARB, ADAM10, SIRT1, BACE1 (PMC5357501 F4)
SHH, APC, SMO, TEF, SUFU, IHH (PMC5357538 F2)
RHOA, FBXW7, ZNRF3, JUN, APC, DAAM1, CDK14, RNF4 (PMC5357762 F1)
RNF43, FBXW7, GSK3B, TCF7L2, APC, LRP6, AXIN1, LGR5 (PMC5357762 F2)
MYD88, CD4, IFNG, TLR9, IRF7, PDC (PMC4292235 F1)
EGF, TUBB, ELL, MMP2, FGF1 (PMC5359376 F5)
CXCL12, CD4, CAV1, MTOR, FOXP3 (PMC5359687 F6)
MMP14, MMP2, WNT5A, BNIP3, TWIST1, EPHA2, NODAL, ALK (PMC5359927 F1)
RHEB, TSC2, TSC1, MTOR, ATG13 (PMC5359955 F2)
STAT2, IRF9, IRF7, TYK2, JAK1 (PMC5360051 F5)
TRPM2, BCR, CXCR4, CD81, CD19, CD38 (PMC3574275 F1)

Collection: PFOCR Pathways 2023
